Organism: Homo sapiens
Source: Biocyc, Enrichment Map gene sets

Genes (6):
ACSS1, ACSS2, ACSS3, ALDH2, ALDH3A2, CAT

Pathway: ethanol degradation IV
Identifier: PWY66-162
